# ZNF772 (zinc finger protein 772)

Organism: Homo sapiens
Source: ChEA3 tissue library, ovary
Content: genes co-expressed with the factor in samples of this tissue

Co-expressed genes (300):
USP37, SLC2A5, VPS4B, RP11-22C11.1, RP11-209M4.1, OAZ3, ZNF132, RP11-404K5.2, CTD-2509G16.3, PIEZO1P2, AC109344.1, SDHCP1, RPS15AP6, CTC-360J11.4, OR13C6P, VN1R78P, AC020915.2, AC005105.2, RP11-20P5.2, DNAJA1P4, ICE2P1, AL121578.7, TSGA13, PCP2, RP11-438O11.1,
RP11-736I10.2, UBE2D3P3, ZBTB8B, LYPLA1P3, CYP4F29P, CHCHD2P8, BCLAF1P1, FYB2, VENTX, YWHAZP7, MYL12AP1, AC092638.2, ZNF606, CHTF8P1, OR2S1P, KRT18P58, ZNF527, GPR155, C2orf69, CTD-2007N20.1, ATP5F1AP3, AC012454.4, ZNF506, MSL3, RP11-457D20.2,
THPO, RPS20P21, GVQW1, HSP90B2P, OR7E125P, C11orf87, NPM1P2, GBX1, RP11-561N12.1, NLGN4Y, MTCYBP13, NGB, MISO1, AC004980.9, ZNF208, CNDP1, DNAJC18, PHF7, EFCAB9, ZNF304, CTD-2245F17.3, ZNF543, GABRA1, SLC14A2, ZNF844,
RP11-333E13.4, DCLK3, KRABD5, CICP13, ZNF440, MARVELD3, RP4-718P11.1, KRT18P5, RP11-536C10.1, CFAP299, CFAP52, CSRP3, MVB12B, PUS10, HCG22, ZNF285BP, CPLX3, CASP16P, ZNF587, IGHV7-56, SHKBP1, LINC00933, RP11-259G18.2, RPS2P35, RP3-486I3.4,
TCTN1, RP11-208P4.1, AC111200.2, ZNF528, ZIK1, TCAM1P, ERVFRD-3, PCDH11X, NPM1P10, BRD3OS, ZNF649, ZNF605, DCAF17, PPM1B, ABC13-47656900H15.1, STON1-GTF2A1L, SEPTIN8, ZNF626, RUNDC1, CYP2T3P, RP13-347D8.7, MGA, SDCBPP3, ZKSCAN4, TOB2P1,
PLCD4, ZNF154, SPACA9, BAK1P1, ZNF551, CSPG4P5, PBRM1, WWOX, RP11-274B21.1, CEP350, PRSS50, KANSL1L, PPEF2, UBE2Q2P2, MARVELD2, ZNF268, RP1-179P9.3, BET1, PPP1R11, CD6, PLCG2, CTD-2116N17.1, RP11-574F21.3, FAM3B, KLF8,
AL645728.1, ZNF225, KIR3DX1, POLB, RP11-153M7.3, RASGEF1B, USP33, OXER1, SP5, ZNF737, NRSN1, SAMD9, ATP9B, KRT18P26, RP11-255H23.2, RP11-252A24.2, OR2T29, AC000095.12, ADAM28, SFT2D2, TPCN1, EPC1, ZYG11B, EXOC5P1, PRXL2C,
SCAI, ZNF429, H2BC4, ZNF100, ZNF460, RP5-859M6.1, ZNF808, RP11-551L14.4, ZBTB37, EPS15, CTD-2410N18.5, H3C7, JAM2, PCMTD1, ZNF564, PNPLA4, GLCCI1, ZSCAN18, ZNF548, MTCO3P12, VN1R85P, SPATA21, DOCK7, ZNF681, RP11-30B1.1,
H3C8, EIF2AK2, RP11-173M1.5, ZNF252P, SLC17A4, H1-3, NEK5, CDC20B, ZNF701, EPHA10, ZNF525, C1orf174, CCDC90B, C20orf202, RGMA, PDZD2, MRAP2, ZNF322, ZNF713, ZNF529, PLLP, HMGB3P1, ABC12-47964100C23.1, MBOAT1, H1-2,
ALG10B, RP11-169L17.3, WFDC1, PPP4R3C, GLRX3P2, RP11-551G24.2, KHDC1, PKMP2, NWD1, GPR12, H2BC7, CICP16, ZNF558, H2BC12, PATJ, TAS2R30, SLC9A7, CXorf38, TRBV12-3, ZNF254, FZD3, TBCEL, ESR1, H2AC14, H2AC8,
ZNF493, ZNF43, H2AC13, ZBTB10, ZNF682, ZNF433, SPIN3, NBAS, ZNF555, XPO1, ZNF561, HINT1P1, ZFP82, ZNF549, ODF2L, KLLN, ZNF124, RPSAP74, SLC30A6, ZFX, RP11-179H18.5, CD1E, GDAP2, H2BC3, ZNF585B,
H3C2, ZNF776, H3C3, PIGA, WHAMMP3, FDXACB1, RPL3P5, ZBTB44, ZNF347, BTBD7P1, SLC44A1, H1-4, ZNF627, IFT70B, RGS17, MAP3K1, DCAF10, ZSCAN30, HAUS3, NEUROG2, RP13-726E6.2, KDM6A, ICA1L, CEP192, ZNF805
